GO term: ribonucleoside diphosphate catabolic process
Species: Sus scrofa
Database: Gene Ontology annotations
Description: The chemical reactions and pathways resulting in the breakdown of a ribonucleoside diphosphate, a compound consisting of a nucleobase linked to a ribose sugar esterified with diphosphate on the sugar.
Identifier: GO:0009191
Synonyms: ribonucleoside diphosphate breakdown; ribonucleoside diphosphate catabolism; ribonucleoside diphosphate degradation
Parent terms: is a nucleoside diphosphate catabolic process; is a ribonucleoside diphosphate metabolic process
Child terms with annotated genes: purine ribonucleoside diphosphate catabolic process (32); pyrimidine ribonucleoside diphosphate catabolic process (3)
Aspect: biological process
Evidence codes: IEA electronic annotation

Genes annotated directly (1):
- ENTPD3 (ectonucleoside triphosphate diphosphohydrolase 3): involved in, IEA

Further genes annotated to more specific terms (34):
- GPI (glucose-6-phosphate isomerase)
- ALDOB (aldolase, fructose-bisphosphate B)
- HK1 (hexokinase 1)
- ALDOA (aldolase, fructose-bisphosphate A)
- PFKM (phosphofructokinase, muscle)
- ENTPD7 (ectonucleoside triphosphate diphosphohydrolase 7)
- PGK1 (phosphoglycerate kinase 1)
- GAPDH (glyceraldehyde-3-phosphate dehydrogenase)
- HKDC1 (hexokinase domain containing 1)
- ENTPD6 (ectonucleoside triphosphate diphosphohydrolase 6)
- PFKP (phosphofructokinase, platelet)
- ENO3 (enolase 3)
- BPGM (bisphosphoglycerate mutase)
- ENO2 (enolase 2)
- UCP2 (uncoupling protein 2)
- PKM (pyruvate kinase M1/2)
- NT5E (5'-nucleotidase ecto)
- ENTPD4 (ectonucleoside triphosphate diphosphohydrolase 4)
- NUDT18 (nudix hydrolase 18)
- HK3 (hexokinase 3)
- ADPGK (ADP dependent glucokinase)
- ALDOC (aldolase, fructose-bisphosphate C)
- PGK2 (phosphoglycerate kinase 2)
- PGAM1 (phosphoglycerate mutase 1)
- PFKFB2 (6-phosphofructo-2-kinase/fructose-2,6-biphosphatase 2)
- ENTPD1 (ectonucleoside triphosphate diphosphohydrolase 1)
- ENO1 (enolase 1)
- HK2 (hexokinase 2)
- GAPDHS (glyceraldehyde-3-phosphate dehydrogenase, spermatogenic)
- PKLR (pyruvate kinase L/R)
- TPI1 (triosephosphate isomerase 1)
- PGAM2 (phosphoglycerate mutase 2)
- PFKL (phosphofructokinase, liver type)
- ENO4 (enolase 4)
